GO term: perforant pathway to dendrate granule cell synapse
Species: Rattus norvegicus
Database: Gene Ontology annotations
Description: A neuron to neuron synapse of a pyramidal neuron in the entorhinal cortex onto a granule cell in the dentate gyrus of the hippocampus.
Identifier: GO:0140240
Synonyms: perforant pathway to DG granule cell synapse
Parent terms: is a synapse
Aspect: cellular component
Evidence codes: IDA direct assay; IMP mutant phenotype; ISO sequence orthology

Genes annotated directly (3):
- Ngdn (neuroguidin): is active in, IDA PMID:22727665; IMP PMID:22727665
- Tent2 (terminal nucleotidyltransferase 2): is active in, IDA PMID:22727665; IMP PMID:22727665
- Zdhhc17 (zDHHC palmitoyltransferase 17): is active in, ISO
